Organism: Bos taurus
Source: Gene Ontology annotations
Aspect: biological process
Evidence codes: IBA biological aspect of ancestor; IEA electronic annotation; IMP mutant phenotype; ISS sequence or structural similarity

Genes annotated directly (4):
- FLOT1 (flotillin 1): involved in, IBA; IEA
- CLIP3 (CAP-Gly domain containing linker protein 3): involved in, ISS; IEA
- PRL (prolactin): involved in, IMP (happens during defense response to bacterium; occurs in mammary gland epithelial cell) PMID:17988748
- SMPD1 (sphingomyelin phosphodiesterase 1): involved in, ISS; IEA

Genes annotated directly: involved in, IEA (5):
LRP1, SNCA, DLL1, TFR2, APOE

Further genes annotated to more specific terms (59):
- COLEC11 (collectin subfamily member 11)
- CLEC7A (C-type lectin domain containing 7A)
- MBL2 (mannose binding lectin 2)
- CAMK1D (calcium/calmodulin dependent protein kinase ID)
- ABCA13 (ATP binding cassette subfamily A member 13)
- SIRPA (signal regulatory protein alpha)
- RAB21 (RAB21, member RAS oncogene family)
- SFTPD (surfactant protein D)
- AHSG (alpha 2-HS glycoprotein)
- MBL1 (mannose binding lectin 1)
- BICD1 (BICD cargo adaptor 1)
- FCGR2B (Fc gamma receptor IIb)
- RAB31 (RAB31, member RAS oncogene family)
- CYBA (cytochrome b-245 alpha chain)
- STAT3 (signal transducer and activator of transcription 3)
- C3 (complement C3)
- HIP1 (huntingtin interacting protein 1)
- IL2RG (interleukin 2 receptor subunit gamma)
- PYCARD (PYD and CARD domain containing)
- PLCG2 (phospholipase C gamma 2)
- ANGPT1 (angiopoietin 1)
- CD63 (CD63 molecule)
- TOR1A (torsin family 1 member A)
- ARRB1 (arrestin beta 1)
- ATAD1 (ATPase family AAA domain containing 1)
- APOA1 (apolipoprotein A1)
- IL2RB (interleukin 2 receptor subunit beta)
- CLN3 (CLN3 lysosomal/endosomal transmembrane protein, battenin)
- PPT1 (palmitoyl-protein thioesterase 1)
- APOA2 (apolipoprotein A2)
- PTPRC (protein tyrosine phosphatase receptor type C)
- LOC786363 (tumor susceptibility gene 101 protein)
- APPL2 (adaptor protein, phosphotyrosine interacting with PH domain and leucine zipper 2)
- APLN (apelin)
- PICK1 (protein interacting with PRKCA 1)
- SELE (selectin E)
- MYO18A (myosin XVIIIA)
- MERTK (MER proto-oncogene, tyrosine kinase)
- SYK (spleen associated tyrosine kinase)
- CLU (clusterin)
- TREM2 (triggering receptor expressed on myeloid cells 2)
- E1BEZ9
- GREM1 (gremlin 1, DAN family BMP antagonist)
- CD47 (CD47 molecule)
- ARRB2 (arrestin beta 2)
- FCGR2A (Fc fragment of IgG receptor IIa)
- TBC1D5 (TBC1 domain family member 5)
- LYAR (Ly1 antibody reactive)
- TULP1 (TUB like protein 1)
- MAGI2 (membrane associated guanylate kinase, WW and PDZ domain containing 2)
- IL15 (interleukin 15)
- CL46 (collectin -46)
- NCKAP1L (NCK associated protein 1 like)
- F2RL1 (F2R like trypsin receptor 1)
- PRKACA (protein kinase cAMP-activated catalytic subunit alpha)
- DGKD (diacylglycerol kinase delta)
- CL43 (collectin-43)
- DOCK2 (dedicator of cytokinesis 2)
- CDC42 (cell division cycle 42)

GO term: positive regulation of endocytosis
Any process that activates or increases the frequency, rate or extent of endocytosis.
Identifier: GO:0045807
Synonyms: up regulation of endocytosis; up-regulation of endocytosis; upregulation of endocytosis
Parent terms: is a regulation of endocytosis; is a positive regulation of transport; is a positive regulation of cellular component organization
Regulates: positively regulates endocytosis
Child terms with annotated genes: positive regulation of receptor-mediated endocytosis (20); positive regulation of pinocytosis (4); positive regulation of phagocytosis (36); positive regulation of synaptic vesicle endocytosis (2); positive regulation of ubiquitin-dependent endocytosis (1); positive regulation of caveolin-mediated endocytosis (1)
